ABalappapa
Caenorhabditis elegans, WormBase anatomy annotations

embryonic cell

Identifier: WBbt:0006412
Parent terms: is a embryonic cell

Genes expressed here (7):
- hlh-34 (Helix-loop-helix 34): WBPaper00061914 | enriched, WBPaper00061340
- hcp-3 (Histone H3-like centromeric protein hcp-3): uncertain, WBPaper00005281
- ceh-41 (Homeobox domain-containing protein): WBPaper00040986
- die-1 (C2H2-type domain-containing protein): WBPaper00040986
- elt-6 (Transcription factor elt-6): WBPaper00004833
- zip-8 (bZIP transcription factor 8): WBPaper00040986
- egl-18 (Putative transcription factor egl-18): WBPaper00004833

Genes expressed here: enriched, WBPaper00061340 (298):
F55C9.15, E01A2.8, nhl-2, tmed-13, Y53F4B.43, F33H2.6, ceh-6, T01D3.3, lido-9, zag-1, nmtn-1, JC8.4, kbp-3, icp-1, cutl-9, Y58A7A.4, C05B5.4, anoh-2, lido-11, fbxb-37, F40G9.15, ced-8, nish-1, ddr-2, F21D5.9,
F40G9.6, unc-42, ric-8, igcm-4, acs-2, cyk-4, F57G12.1, htz-1, dhhc-6, fbxb-91, ctf-18, skr-19, ceh-43, K07E3.9, W10D9.1, W06H8.6, ben-1, pif-1, cyn-13, sto-1, F40G9.5, soem-1, F59C6.12, F36G3.2, asp-4,
nlr-1, Y47G6A.31, Y17D7C.6, plc-1, T05H4.11, H03G16.5, W04A8.1, F54H12.7, flcn-1, ver-3, rsf-1, hcf-1, xol-1, aakg-1, unc-33, kmo-2, tads-1, fsn-1, R13A5.11, pcyt-1, T19B4.5, lido-7, fbxb-78, F35G2.3, tra-1,
F23F1.4, C46C11.4, mom-4, Y110A2AL.4, W03D8.2, knl-2, ZK1127.3, mab-20, unc-5, Y17G9B.2, F35D2.2, clec-266, Y54F10BM.9, cutl-20, srv-1, vps-41, swd-2.1, fbxa-128, set-10, Y75B8A.19, Y17D7C.1, ztf-6, mig-10, erg-28, eor-1,
C05G5.5, F08C6.5, ngn-1, suco-1, col-64, hil-3, F52B5.7, gdh-1, swsn-6, Y71F9AL.7, F54B11.5, mdss-1, ksr-1, polg-1, Y71F9AL.6, F26F4.8, C40A11.2, C28G1.2, F26A3.1, lelo-4, Y104H12D.2, R05D3.12, pxd-1, ztf-11, hmg-1.2,
hlh-16, ify-1, F48E3.6, T28A11.22, T28B8.1, flh-3, cest-7, kbp-2, hmg-11, F31B12.4, F54E7.9, ZK484.3, sgo-1, Y51H4A.1, R08C7.8, trr-1, end-3, Y75B8A.18, mnk-1, ZK688.7, eme-1, fce-2, F28F9.2, cec-5, Y11D7A.3,
EEED8.15, tra-2, srt-47, sup-26, fbxb-54, uba-2, fbxb-77, F56A8.4, T04F8.9, smu-2, smg-3, nstp-5, sdz-9, F19B10.1, sys-1, F45C12.17, Y94H6A.3, fld-1, dsb-2, C43D7.8, mdf-2, fbxb-102, fbxb-15, T16A1.10, C54G4.4,
cyb-1, ulp-2, ZC21.10, cdk-1, sex-1, gem-4, Y82E9BR.1, Y106G6H.16, rsa-2, cpf-1, Y11D7A.7, mes-4, T27A1.2, egl-46, F31E8.4, fbxb-13, hst-3.2, crim-1, T25B9.8, clh-6, Y46G5A.8, tab-1, C24H12.1, inx-3, lron-11,
F56A8.5, T05A7.3, rsa-1, C23H4.6, rnst-2, spe-9, swsn-1, mix-1, sec-12, F53F8.5, hcp-4, dna-2, hil-7, T25E12.6, F08A8.8, K03H1.7, his-8, skr-21, ccb-2, alh-4, gpch-1, M03B6.4, pcaf-1, Y45G5AM.7, F54D12.10,
scav-4, ten-1, kvs-2, R04A9.9, F52F12.8, cfap-20, smrn-1, slx-1, phf-5, hil-2, kola-3, F15A4.2, C08F1.6, F56A8.3, fbxb-88, C41D11.9, csc-1, K12H6.7, W04A8.4, F35D2.3, ceh-44, toe-2, chmp-7, mat-3, T12F5.2,
Y58A7A.5, swsn-9, lido-8, R166.3, C08F1.10, npp-26, sas-5, his-24, hrpa-1, aha-1, F48A11.4, R04E5.9, gtsf-1, thk-1, Y17G9B.11, spe-58, cav-1, fbxb-66, R02F2.1, his-57, unc-39, F26B1.5, Y43B11AL.1, his-33, F13E9.11,
R07D5.2, F07B7.8, taf-5, C40A11.6, ints-7, R11G1.7, spd-1, skr-20, K07H8.9, C40A11.4, snpc-1.2, T10E9.2, F13A2.1, lig-1, lido-12, lipl-7, hmg-1.1, lido-10, apm-3, C50F4.6, gcna-1, Y41D4A.3, fbxb-10
